GO term: XPC complex
Organism: Sus scrofa
Source: Gene Ontology annotations
Aspect: cellular component
Evidence codes: IBA biological aspect of ancestor; IEA electronic annotation
A nucleotide-excision repair complex that is involved in damage sensing during global genome nucleotide excision repair (GG-NER). It is part of the pre-incision (or initial recognition) complex bound to sites of DNA damage. In human, it is composed of XPC, RAD23B and CETN2.
Identifier: GO:0071942
Parent terms: is a nucleotide-excision repair complex

Genes annotated directly (3):
- XPC (XPC complex subunit, DNA damage recognition and repair factor): part of, IBA
- RAD23B (RAD23 homolog B, nucleotide excision repair protein): part of, IEA
- CETN2 (centrin 2): part of, IEA
